propylparaben
Homo sapiens, Harmonizome dataset CTD Gene-Chemical Interactions

Link: http://ctdbase.org/detail.go?type=chem&acc=C006068
Set type: chemical
Association: gene-chemical associations by manual literature curation
Measurement: association by literature curation

Genes (10):
PPARG, SHBG, NCOA2, AR, S100G, ESR1, ESRRG, CYP19A1, ESR2, NR3C1
